Organism: Homo sapiens
Source: Enrichr library CellMarker Augmented 2021
Set type: marker genes of a cell type
Resource: http://biocc.hrbmu.edu.cn/CellMarker/

Genes (101):
CD2, CD247, CD28, CD3D, CD3E, CD3G, CD40LG, CD48, CD5, CD6, CD8A, CD8B, CD96, CTLA4, CTSW, FASLG, GIMAP1, GIMAP4, GIMAP5, GIMAP7, GNLY, GPR171, GPR174, GRAP2, GZMA,
GZMB, GZMH, GZMK, GZMM, ICOS, ITK, JAML, KLRB1, LCK, LCP2, NCAM1, NKG7, P2RY10, PRF1, PTPRC, PYHIN1, SCML4, SH2D1A, SIRPG, SLA, SLAMF6, TAGAP, TBX21, THEMIS, TIGIT,
TRAC, TRAF3IP3, TRAT1, TRAV12-1, TRAV12-2, TRAV12-3, TRAV13-1, TRAV13-2, TRAV14DV4, TRAV17, TRAV19, TRAV21, TRAV23DV6, TRAV26-1, TRAV29DV5, TRAV3, TRAV4, TRAV8-2, TRAV8-3, TRAV8-4, TRAV8-6, TRAV9-2, TRBC1, TRBC2, TRBV10-3,
TRBV18, TRBV19, TRBV2, TRBV20-1, TRBV27, TRBV29-1, TRBV3-1, TRBV4-1, TRBV5-1, TRBV5-4, TRBV5-6, TRBV6-1, TRBV6-2, TRBV6-5, TRBV7-2, TRBV7-8, TRBV7-9, TRBV9, TRDC, TRDV1, TRGC2, TRGV10, UBASH3A, ZAP70, ZNF683,
ZNF831

Gene set: Cytokine Induced Killer cell:Blood
